# UDP-N-acetyl-D-galactosamine biosynthesis II Homo sapiens PWY-5514

Organism: Homo sapiens
Source: Enrichr library HumanCyc 2016
Set type: genes taking part in a curated pathway
Resource: http://humancyc.org/

Genes (9):
GALE GCK GNPDA1 GNPDA2 GNPNAT1 GPI HKDC1 PGM3 UAP1
